GO term: RNA polymerase II CTD heptapeptide repeat S5 phosphatase activity
Species: Rattus norvegicus
Database: Gene Ontology annotations
Description: Catalysis of the reaction: RNA polymerase II large subunit CTD heptapeptide repeat--phospho-L-serine (consensus YSPTSPS)(position 5) + H2O = RNA polymerase II large subunit + phosphate.
Identifier: GO:0180007
Synonyms: RNA polymerase II C-terminal domain S5 phosphatase activity
Parent terms: is a RNA polymerase II CTD heptapeptide repeat phosphatase activity
Aspect: molecular function
Evidence codes: IEA electronic annotation; ISO sequence orthology; ISS sequence or structural similarity

Genes annotated directly (2):
- Ppp1ca (protein phosphatase 1 catalytic subunit alpha): enables, ISS; IEA; ISO
- Ppp2ca (protein phosphatase 2 catalytic subunit alpha): enables, ISS; ISO
